Organism: Homo sapiens
Source: BloodGen3 blood transcription modules
Method: co-expression across 16 blood transcriptome conditions

Genes (16):
AURKA CCNF CENPN FEN1 GGH KPNA2 MAD2L1 MCM2 NUSAP1 PHGDH PLK4 PRC1 PTTG1 PTTG3P STIL STMN1

Module: M15.110 Cell cycle
Module aggregate: A27
